Relations of Homo sapiens CCNG1 in curated interaction databases, through Pathway Commons

CCNG1 interacts with ANKRD54 (BioGRID) [PMID 33961781]; APP (BioGRID) [PMID 21832049]; CBY2 (IntAct/BioGRID) [PMID 25416956]; CCDC125 (IntAct/BioGRID) [PMID 32296183]; CDK2 (BioGRID) [PMID 18632610]; CDK5 (HPRD) [PMID 9013862]; CDKN2A (BioGRID/HPRD) [PMID 12556559]; CPSF4L (IntAct/BioGRID) [PMID 26186194, 28514442, 33961781]; CUL4A (IntAct/BioGRID) [PMID 26186194, 28514442, 33961781]; CUL4B (IntAct/BioGRID) [PMID 26186194, 28514442, 33961781]; DDB1 (IntAct/BioGRID) [PMID 28514442]; GAK (BioGRID/HPRD) [PMID 9013862]; GAS8 (IntAct/BioGRID) [PMID 32296183]; GRN (BioGRID) [PMID 21988832]; HECTD3 (BioGRID) [PMID 26186194]; HMBOX1 (IntAct/BioGRID) [PMID 25416956]; HNF4A (BIND) [PMID 14988562]; HTT (IntAct) [PMID 32814053]; KRT40 (IntAct/BioGRID) [PMID 25416956]; KRTAP10-7 (IntAct/BioGRID) [PMID 25416956]; LARP1B (BioGRID) [PMID 26186194]; LMNA (BioGRID) [PMID 24623722]; LTBP3 (BioGRID) [PMID 21988832]; LZTS2 (IntAct/BioGRID) [PMID 25416956]; MDM2 (BioGRID/HPRD) [PMID 12556559].
CCNG1 interacts with MOV10 (BioGRID) [PMID 22658674]; MT-CO2 (HPRD) [PMID 10194136]; NFATC4 (IntAct/BioGRID) [PMID 21988832]; NXF1 (BioGRID) [PMID 22658674]; PAK5 (IntAct/BioGRID) [PMID 25416956, 31515488]; PLEKHA4 (BioGRID) [PMID 21988832]; PNMA1 (IntAct/BioGRID) [PMID 25416956]; PPP2CA (HPRD) [PMID 11956189]; PPP2R1A (IntAct/BioGRID) [PMID 17245430, 28330616]; PPP2R5C (IntAct/BioGRID) [PMID 21460856, 26186194, 28514442, 33961781]; PPP2R5D (IntAct/BioGRID) [PMID 26186194, 28514442, 33961781]; PPP2R5E (IntAct/BioGRID) [PMID 26186194, 28514442, 33961781]; PTPA (BioGRID/HPRD) [PMID 8887688]; RBPMS (IntAct/BioGRID) [PMID 25416956]; RIGI (BioGRID) [PMID 32513696]; SHKBP1 (BioGRID) [PMID 21988832]; STRIP1 (BioGRID) [PMID 33961781]; TFAP2C (IntAct/BioGRID) [PMID 21988832]; TFIP11 (IntAct/BioGRID) [PMID 25416956]; TNIP1 (IntAct/BioGRID) [PMID 21516116, 21988832, 25416956, 31515488]; TP53 (BioGRID/HPRD) [PMID 12556559, 12642871]; TP73 (BioGRID) [PMID 12642871]; TRIM25 (BioGRID) [PMID 29117863]; UBR4 (IntAct/BioGRID) [PMID 28514442]; ZZEF1 (IntAct/BioGRID) [PMID 26186194, 28514442, 33961781].